Gene set: TG(16:1(9Z)/18:1(9Z)/20:4(5Z,8Z,11Z,14Z))[iso6]
Species: Homo sapiens
Database: Harmonizome dataset HMDB Metabolites of Enzymes
Link: http://www.hmdb.ca/metabolites/HMDB05441
Set type: metabolite
Association: protein-metabolite associations by manual literature curation
Measurement: association by literature curation

Genes (30):
CPT1A PNPLA3 LIPG DGAT1 LIPC LPL CEL PNLIPRP3 MOGAT1 PNLIP LIPE LIPA DGAT2 PLB1 LIPF PNPLA2 MOGAT3 CES1 CPT1B CPT2 MGLL MTTP P4HB PLIN4 PNLIPRP2
PNPLA4 MOGAT2 GPAT3 APOC2 PNLIPRP1
